RNA endonuclease activity
Macaca mulatta, Gene Ontology annotations

Catalysis of the cleavage of ester linkages within ribonucleic acid by creating internal breaks.

Identifier: GO:0004521
Synonyms: endoribonuclease activity
Parent terms: is a endonuclease activity; is a RNA nuclease activity
Child terms with annotated genes: ribonuclease MRP activity (1); tRNA-intron lyase activity (2); ribonuclease A activity (1); RNA endonuclease activity producing 5'-phosphomonoesters, hydrolytic mechanism (48); ribonuclease T2 activity (1)
Aspect: molecular function
Evidence codes: IBA biological aspect of ancestor; IEA electronic annotation

Genes annotated directly: enables, IBA; IEA (10):
PIWIL2, NOB1, TSNAX, ANKZF1, AGO3, ENDOU, SLFN14, PIWIL1, ERN2, ZC3H12A

Genes annotated directly: enables, IEA; IBA (5):
- LACTB2 (lactamase beta 2)
- CPSF3 (cleavage and polyadenylation specific factor 3)
- INTS11 (integrator complex subunit 11)
- SND1 (staphylococcal nuclease and tudor domain containing 1)
- ERN1 (endoplasmic reticulum to nucleus signaling 1)

Genes annotated directly: enables, IEA (7):
- AGO2 (argonaute RISC catalytic component 2)
- DICER1 (dicer 1, ribonuclease III)
- DROSHA (drosha ribonuclease III)
- FASTKD5 (FAST kinase domains 5)
- MBLAC1 (metallo-beta-lactamase domain containing 1)
- SLFN11 (schlafen family member 11)
- SMG6 (SMG6 nonsense mediated mRNA decay factor)

Genes annotated directly: enables, IBA (13):
KHNYN, RNASET2, PIWIL3, PIWIL4, ZC3H12B, NYNRIN, LAS1L, ZC3H12C, AGO4, SWT1, ZC3H12D, EXOG, RCL1

Further genes annotated to more specific terms (46):
- A0A5F7Z7S6
- A0A5F7Z8Z3
- A0A5F7ZA72
- A0A5F7ZBV9
- A0A5F7ZDG8
- A0A5F7ZIA3
- A0A5F7ZKA1
- A0A5F7ZPG5
- A0A5F7ZV64
- A0A5F7ZWL7
- A0A5F7ZX02
- A0A5F7ZY91
- A0A5F7ZZ33
- A0A5F7ZZ89
- A0A5F8A0F8
- A0A5F8A103
- A0A5F8A5A2
- A0A5F8A7E5
- A0A5F8ACK1
- A0A5F8AFW1
- A0A5F8AGL5
- A0A5F8AGV2
- A0A5F8ALF4
- A0A5F8ALL2
- A0A5F8AR17
- A0A5F8ARJ5
- DBR1 (debranching RNA lariats 1)
- ELAC1 (elaC ribonuclease Z 1)
- ELAC2 (elaC ribonuclease Z 2)
- FEN1 (flap structure-specific endonuclease 1)
- MRPL44 (mitochondrial ribosomal protein L44)
- NUDT12 (nudix hydrolase 12)
- NUDT16 (nudix hydrolase 16)
- PLD6 (phospholipase D family member 6)
- POP1 (POP1 homolog, ribonuclease P/MRP subunit)
- POP5 (POP5 ribonuclease P/MRP subunit)
- POP7 (POP7 homolog, ribonuclease P/MRP subunit)
- PRORP (protein only RNase P catalytic subunit)
- RNASE1 (ribonuclease A family member 1, pancreatic)
- RNASEH1 (ribonuclease H1)
- RNASEH2A (ribonuclease H2 subunit A)
- RPP30 (ribonuclease P/MRP subunit p30)
- RPP38 (ribonuclease P/MRP subunit p38)
- RPP40 (ribonuclease P/MRP subunit p40)
- TSEN2 (tRNA splicing endonuclease subunit 2)
- TSEN34 (tRNA splicing endonuclease subunit 34)
